SELENOK (Homo sapiens): relations recorded in MSigDB transcription factor motif sets

SELENOK has its expression controlled by E4F1; PCBP1; SP1; TCF3.